GO term: demethylase activity
Species: Pseudomonas aeruginosa PAO1
Database: Gene Ontology annotations
Description: Catalysis of the removal of a methyl group from a substrate.
Identifier: GO:0032451
Parent terms: is a catalytic activity
Child terms with annotated genes: DNA demethylase activity (1)
Aspect: molecular function
Evidence codes: IEA electronic annotation

Genes annotated directly (1):
- PA3306 (hypothetical protein): enables, IEA
